Organism: Homo sapiens
Source: Rat Genome Database disease ontology annotations
Evidence codes: IAGP association of genotype and phenotype

Genes annotated directly (1):
- RRP7A (ribosomal RNA processing 7 homolog A): IAGP from ClinVar; IAGP from OMIM

Disease: primary autosomal recessive microcephaly 28
A primary autosomal recessive microcephaly that is characterized by reduced head size (down to -8 SD) and variably impaired intellectual development apparent from early childhood and that has material basis in homozygous mutation in the RRP7A gene on chromosome 22q13.
Identifier: DOID:0051039
Synonyms: MCPH28
Parent terms: is a autosomal recessive primary microcephaly
